microRNA set: NONHSAG032339
Species: Homo sapiens
Database: miEAA, NPInter mature

microRNAs (6):
hsa-miR-18a-3p, hsa-miR-18b-5p, hsa-miR-216a-3p, hsa-miR-27b-3p, hsa-miR-3681-3p, hsa-miR-4735-5p
